# artery development

Organism: Homo sapiens
Source: Harmonizome dataset GO Biological Process Annotations 2025
Set type: biological process
Association: gene-biological process associations from curated gene annotations
Measurement: association by literature curation

The progression of the artery over time, from its initial formation to the mature structure. An artery is a blood vessel that carries blood away from the heart to a capillary bed. (Gene Ontology, GO_0060840)

Genes (24):
- VEGFA (vascular endothelial growth factor A)
- NRP1 (neuropilin 1)
- ACVR2B (activin A receptor type 2B)
- ACVRL1 (activin A receptor like type 1)
- TGFBR2 (transforming growth factor beta receptor 2)
- TBX1 (T-box transcription factor 1)
- ROBO1 (roundabout guidance receptor 1)
- GJA5 (gap junction protein alpha 5)
- HECTD1 (HECT domain E3 ubiquitin protein ligase 1)
- SMAD7 (SMAD family member 7)
- PRKD2 (protein kinase D2)
- ROBO2 (roundabout guidance receptor 2)
- PDE2A (phosphodiesterase 2A)
- BMPR2 (bone morphogenetic protein receptor type 2)
- APLNR (apelin receptor)
- ENG (endoglin)
- LOC102724023 (glutamine amidotransferase class 1 domain containing 3B)
- EFEMP2 (EGF-like fibulin extracellular matrix protein 2)
- HOXA1 (homeobox A1)
- ANGPTL3 (angiopoietin like 3)
- SLC2A10 (solute carrier family 2 member 10)
- TGFBR1 (transforming growth factor beta receptor 1)
- STRA6 (signaling receptor and transporter of retinol STRA6)
- NF1 (neurofibromin 1)

Link: http://amigo.geneontology.org/amigo/term/GO:0060840
